Organism: Sus scrofa
Source: Gene Ontology annotations
Aspect: biological process
Evidence codes: IEA electronic annotation; ISS sequence or structural similarity

Genes annotated directly (3):
- ATF2 (activating transcription factor 2): involved in, IEA
- CER1 (cerberus 1, DAN family BMP antagonist): involved in, IEA
- NPPC (natriuretic peptide C): involved in, ISS; IEA

GO term: growth plate cartilage chondrocyte proliferation
The multiplication or reproduction of chondrocytes in a growing endochondral bone, resulting in the expansion of a cell population.
Identifier: GO:0003419
Parent terms: is a cell population proliferation; part of growth plate cartilage development
